# heterotetrameric polyprenyl diphosphate synthase complex

Organism: Caenorhabditis elegans
Source: Gene Ontology annotations
Aspect: cellular component
Evidence codes: IEA electronic annotation

A heterotetrameric complex located in the mitochondrial inner membrane that possesses polyprenyl diphosphate synthase activity involved in the synthesis of the isoprenoid chain of ubiquinone whose length varies between organisms. In S. pombe it is a heterotetramer of Dlp1 and Dps1.

Genes annotated directly (1):
- coq-1 (All trans-polyprenyl-diphosphate synthase PDSS1): part of, IEA

Identifier: GO:0032478
Parent terms: is a polyprenyl diphosphate synthase complex; is a inner mitochondrial membrane protein complex
